Organism: Homo sapiens
Source: Probes & Drugs

Targets (4):
- NOX1 (NADPH oxidase 1): inhibitor; biochemical pActivity 7.0
- NOX5 (NADPH oxidase 5): inhibitor; biochemical pActivity 6.38
- NOX4 (NADPH oxidase 4): inhibitor; biochemical pActivity 7.14
- CYBB (cytochrome b-245 beta chain): inhibitor; biochemical pActivity 5.87

Compound: compound 7c [PMID: 22041175]
